Sus barbatus: curated Gene Ontology annotations
Source: UniProt-GOA
Evidence codes: ISS sequence or structural similarity

mitochondrial inner membrane (cellular component, GO:0005743)
- MT-CYB (Cytochrome b): located in, ISS
